Gene list: canadians
Species: Homo sapiens
Database: Harmonizome dataset GeneRIF Biological Term Annotations
Set type: biological term
Association: gene-biological term associations from literature-supported statements describing functions of genes
Measurement: association by literature curation

Genes (14):
- NF1 (neurofibromin 1)
- GC (GC vitamin D binding protein)
- VDR (vitamin D receptor)
- USF1 (upstream transcription factor 1)
- DOK7 (docking protein 7)
- TGFB1 (transforming growth factor beta 1)
- CYP27B1 (cytochrome P450 family 27 subfamily B member 1)
- CYP24A1 (cytochrome P450 family 24 subfamily A member 1)
- SLCO1B3 (solute carrier organic anion transporter family member 1B3)
- HNF1A (HNF1 homeobox A)
- PCSK9 (proprotein convertase subtilisin/kexin type 9)
- CLCN1 (chloride voltage-gated channel 1)
- SLCO1B1 (solute carrier organic anion transporter family member 1B1)
- WNK1 (WNK lysine deficient protein kinase 1)
